GAL (Homo sapiens): relations recorded in curated interaction databases

GAL interacts with AKT1 (IntAct) [PMID 32814053]; ALDH1A2 (BioGRID) [PMID 33961781]; ASPH (IntAct/BioGRID) [PMID 32296183]; ATF1 (BIND) [PMID 15806162]; ATF2 (BIND) [PMID 15546613]; B3GALT5 (BioGRID) [PMID 33961781]; BCL3 (BIND) [PMID 15829968]; BDNF (IntAct) [PMID 32814053]; CBS (IntAct) [PMID 32814053]; CEACAM21 (IntAct/BioGRID) [PMID 26186194, 28514442]; CEACAM8 (BioGRID) [PMID 33961781]; CHUK (BIND) [PMID 15494311, 15808510]; CREB1 (BIND) [PMID 15806162]; CREBBP (BIND) [PMID 15808510]; CSTL1 (BioGRID) [PMID 33961781]; CTNNB1 (BIND) [PMID 15592430, 15829968]; E2F1 (BIND) [PMID 11799067, 15574337]; E2F2 (BIND) [PMID 15574337]; E2F3 (BIND) [PMID 15574337]; E2F4 (BIND) [PMID 11799067, 15525513, 15782160]; ELAVL1 (BioGRID) [PMID 19322201]; ELK1 (BIND) [PMID 15806162]; EP300 (BIND) [PMID 15494311]; ERBB2 (BIND) [PMID 15380516]; ERCC3 (BIND) [PMID 15893730].
GAL interacts with ESR1 (BIND) [PMID 15808510]; ESX1 (BIND) [PMID 15897875]; FCGRT (IntAct/BioGRID) [PMID 28514442, 33961781]; GALR1 (HPRD) [PMID 8617199]; GALR2 (HPRD) [PMID 9685625]; GNPAT (BioGRID) [PMID 33961781]; GPR151 (HPRD) [PMID 15111018]; GTF2B (BIND) [PMID 15897875]; H3-4 (BIND) [PMID 15494311]; HDAC3 (BIND) [PMID 15494311, 15829968]; HLA-DPA1 (IntAct/BioGRID) [PMID 26186194, 28514442]; HSDL1 (BioGRID) [PMID 33961781]; HSPA5 (BioGRID) [PMID 33961781]; HSPA6 (BioGRID) [PMID 33961781]; IFI35 (BIND) [PMID 15380516]; IKBKB (BIND) [PMID 15494311]; JUN (BIND) [PMID 15546613, 15806162]; KAT5 (BIND) [PMID 15829968]; KLF2 (BIND) [PMID 15735666]; MAP3K1 (BIND) [PMID 15829968]; MBD1 (BIND) [PMID 14633992]; MBD2 (BIND) [PMID 14633992]; MBD3 (BIND) [PMID 14633992]; MECP2 (BIND) [PMID 14633992]; MED1 (BIND) [PMID 15989967].
GAL interacts with MGAT4C (IntAct/BioGRID) [PMID 28514442, 33961781]; MICB (BioGRID) [PMID 33961781]; MMP10 (IntAct/BioGRID) [PMID 28514442, 33961781]; MYC (BIND) [PMID 15856024]; MYCN (BIND) [PMID 15660126]; NCOA3 (BIND) [PMID 15808510]; NCOR1 (BIND) [PMID 15829968]; NCOR2 (BIND) [PMID 15494311]; NFKB1 (BIND) [PMID 15494311, 15829968]; NMU (BioGRID) [PMID 33961781]; OPTC (BioGRID) [PMID 33961781]; ORC2 (BIND) [PMID 15910003]; PIAS2 (BIND) [PMID 15580267]; POLR2A (BIND) [PMID 15565158, 15808510, 15829968, 15899964]; RB1 (BIND) [PMID 15716956]; RBL2 (BIND) [PMID 15525513]; RELA (BIND) [PMID 15494311, 15652748, 15660126]; RUVBL1 (BIND) [PMID 15829968]; RUVBL2 (BIND) [PMID 15829968]; SEC63 (BioGRID) [PMID 33961781]; SERPINB13 (BIND) [PMID 15829968]; SGTA (IntAct/BioGRID) [PMID 25416956, 32296183]; SP1 (BIND) [PMID 11988536]; SRF (BIND) [PMID 15806162]; STUB1 (IntAct) [PMID 32814053].
GAL interacts with TAB2 (BIND) [PMID 15829968]; TAF1 (BIND) [PMID 15899964, 15988478]; TGOLN2 (BioGRID) [PMID 35696571]; UBE2D1 (BIND) [PMID 15494311]; UBQLN1 (IntAct/BioGRID) [PMID 32296183]; UBQLN2 (IntAct/BioGRID) [PMID 32296183]; XRCC5 (BIND) [PMID 15910003]; YWHAE (BIND) [PMID 15494311]; ZBTB17 (BIND) [PMID 15856024]; ZBTB33 (BIND) [PMID 15543138]; ZMYND19 (BioGRID) [PMID 33961781].